trans-Golgi to periciliary membrane compartment transport
Macaca mulatta, Gene Ontology annotations

The directed movement of substances from the trans-Golgi network to the periciliary membrane compartment, the specialized region of the plasma membrane surrounding the base of the cilium including the ciliary pocket, via vesicle-mediated transport.

Identifier: GO:0097712
Parent terms: is a Golgi to plasma membrane transport; part of cilium assembly
Aspect: biological process
Evidence codes: IBA biological aspect of ancestor; IEA electronic annotation

Genes annotated directly (1):
- CEP19 (centrosomal protein 19): involved in, IBA; IEA
